Organism: Bos taurus
Source: Gene Ontology annotations
Aspect: biological process
Evidence codes: IBA biological aspect of ancestor

Genes annotated directly (1):
- SYNM (synemin): involved in, IBA

GO term: fast-twitch skeletal muscle fiber contraction
A process in which force is generated within fast-twitch skeletal muscle tissue, resulting in a change in muscle geometry. Force generation involves a chemo-mechanical energy conversion step that is carried out by the actin/myosin complex activity, which generates force through ATP hydrolysis. The fast-twitch skeletal muscle is characterized by fast time parameters, high force development and fatiguability.
Identifier: GO:0031443
Synonyms: fast-twitch skeletal fiber contraction; fast-twitch skeletal fibre contraction; fast-twitch skeletal muscle fibre contraction; fast-twitch skeletal myofiber contraction; fast-twitch skeletal myofibre contraction
Parent terms: is a twitch skeletal muscle contraction
